Organism: Homo sapiens
Source: Harmonizome dataset DisGeNET Gene-Phenotype Associations
Set type: phenotype
Association: gene-phenotype associations curated from genetic association studies
Measurement: genetic association by data aggregation from genome-wide association and other genetic association studies

Genes (48):
ABCC9, ADNP, ASXL3, BMP2, BMPR1B, BPTF, CCDC22, CHST11, CREBBP, EBP, EFNB1, EP300, FGF10, FGFR1, FGFR2, FGFR3, FLNA, GATA6, GDF5, GJA5, GJA8, GLI3, GPC4, HOXD13, KCNH1,
KIAA0753, MED12, MEIS2, MORC2, NAA10, NEK1, NKX2-5, NKX2-6, NOG, NPR2, PIGO, PPP2R1A, SF3B4, SUMF1, TAF6, TBX1, TNNT3, TRAF7, TRIP12, TRPS1, TWIST1, UBE2A, WDPCP

Gene list: Broad Hallux
Visible increase in width of the hallux without an increase in the dorso-ventral dimension. (Human Phenotype Ontology, HP_0010055)
Link: https://www.disgenet.org/browser/0/1/0/C1867131
